FA core complex (Fanconi anemia core complex)
Homo sapiens, Harmonizome dataset CORUM Protein Complexes

Link: http://mips.helmholtz-muenchen.de/genre/proj/corum/complexdetails.html?id=245
Set type: protein complex
Association: protein-protein complex associations from curated complexes
Measurement: association by literature curation

Genes (10):
FAAP100 FANCA FANCB FANCC FANCE FANCF FANCG FANCL FANCM RMI1
